Organism: Homo sapiens
Source: DisGeNET, curated associations
Class: Disease or Syndrome

Associated genes (5):
- KRT14 (keratin 14): score 0.30; CTD; 1 papers
- MITF (melanocyte inducing transcription factor): score 0.30; CTD; 1 papers
- MPV17 (mitochondrial inner membrane protein MPV17): score 0.30; CTD; 1 papers
- MASP1 (MBL associated serine protease 1): score 0.30; CTD; 1 papers
- COLEC11 (collectin subfamily member 11): score 0.30; CTD; 1 papers

Disease: Schamberg Disease
UMLS: C0036305
